decreased respiratory quotient
Mus musculus, Mouse Genome Informatics, Mammalian Phenotype annotations of single-gene genotypes

reduction in the ratio of the volume of carbon dioxide released to oxygen consumed by a body tissue or an organism compared to controls

Identifier: MP:0010379
Synonyms: decreased respiratory exchange ratio; decreased RQ; reduced respiratory exchange ratio; reduced RQ
Parent terms: is a abnormal respiratory quotient

Genes whose perturbation gives this phenotype (96):
- Acacb (acetyl-Coenzyme A carboxylase beta): Acacb<tm1.2Lowl>/Acacb<tm1.2Lowl> PMID:20368432
- Acot13 (acyl-CoA thioesterase 13): Acot13<tm1Deco>/Acot13<tm1Deco> PMID:22345407
- Adprm (ADP-ribose/CDP-alcohol diphosphatase, manganese dependent): Adprm<tm1b(EUCOMM)Hmgu>/Adprm<tm1b(EUCOMM)Hmgu>
- Adrb2 (adrenergic receptor, beta 2): Adrb2<tm1Bkk>/Adrb2<tm1Bkk> PMID:10358008
- Agpat2 (1-acylglycerol-3-phosphate O-acyltransferase 2): Agpat2<tm1Garg>/Agpat2<tm1Garg> PMID:19187773
- Agrp (agouti related neuropeptide): Agrp<tm1Mws>/Agrp<tm1Mws> PMID:16330327
- Akr1b7 (aldo-keto reductase family 1, member B7): Akr1b7<tm1.1Anm>/Akr1b7<tm1.1Anm> PMID:22851578
- Akt1 (Akt serine/threonine kinase 1): Akt1<tm2.1Mbb>/Akt1<tm2.1Mbb> PMID:22037765
- Angptl2 (angiopoietin-like 2): Angptl2<tm1Yo>/Angptl2<tm1Yo> PMID:19723494
- Ap4e1 (adaptor-related protein complex AP-4, epsilon 1): Ap4e1<tm1b(KOMP)Wtsi>/Ap4e1<tm1b(KOMP)Wtsi>
- Arv1 (ARV1 homolog, fatty acid homeostasis modulator): Arv1<tm1.2Radr>/Arv1<tm1.2Radr> PMID:26479315
- Bach2 (BTB and CNC homology, basic leucine zipper transcription factor 2): Bach2<tm1b(EUCOMM)Wtsi>/Bach2<tm1b(EUCOMM)Wtsi>
- Bbip1 (BBSome interacting protein 1): Bbip1<em1(IMPC)Ccpcz>/Bbip1<+>
- Bbs5 (Bardet-Biedl syndrome 5): Bbs5<tm1b(EUCOMM)Wtsi>/Bbs5<tm1b(EUCOMM)Wtsi>
- Bscl2 (BSCL2 lipid droplet biogenesis associated, seipin): Bscl2<tm1b(EUCOMM)Hmgu>/Bscl2<tm1b(EUCOMM)Hmgu>
- Bsx (brain specific homeobox): Bsx<tm1Tre>/Bsx<tm1Tre> PMID:17550780
- C1qtnf2 (C1q and tumor necrosis factor related protein 2): C1qtnf2<tm1Lex>/C1qtnf2<tm1Lex> PMID:31439668
- Ca14 (carbonic anhydrase 14): Car14<tm1b(EUCOMM)Hmgu>/Car14<tm1b(EUCOMM)Hmgu>
- Cbl (Cbl proto-oncogene): Cbl<tm1Ddlb>/Cbl<tm1Ddlb> PMID:15520865
- Cdkl5 (cyclin dependent kinase like 5): Cdkl5<tm1dIcs>/Y
- Ceacam2 (CEA cell adhesion molecule 2): Ceacam2<tm1Snaj>/Ceacam2<tm1Snaj> PMID:20381490
- Ces1g (carboxylesterase 1G): Ces1g<tm1Reli>/Ces1g<tm1Reli> PMID:22806626
- Cldn12 (claudin 12): Cldn12<tm1.1(KOMP)Vlcg>/Cldn12<tm1.1(KOMP)Vlcg> PMID:31511021
- Cnot6l (CCR4-NOT transcription complex, subunit 6-like): Cnot6l<tm1Tya>/Cnot6l<tm1Tya> PMID:30926667
- Cyp4x1 (cytochrome P450, family 4, subfamily x, polypeptide 1): Cyp4x1<tm1.1Beld>/Cyp4x1<tm1.1Beld> PMID:29227996
- Cystm1 (cysteine-rich transmembrane module containing 1): Cystm1<tm1b(EUCOMM)Hmgu>/Cystm1<tm1b(EUCOMM)Hmgu>
- Dcaf11 (DDB1 and CUL4 associated factor 11): Dcaf11<tm1d(KOMP)Wtsi>/Dcaf11<tm1d(KOMP)Wtsi> PMID:38301772
- Dhx9 (DExH-box helicase 9): Dhx9<tm1b(EUCOMM)Hmgu>/Dhx9<tm1b(EUCOMM)Hmgu>
- Fcor (Foxo1 corepressor): Fcor<tm1Jnak>/Fcor<tm1Jnak> PMID:22510882
- Ffar4 (free fatty acid receptor 4): Ffar4<tm1Gdds>/Ffar4<tm1Gdds> PMID:22343897
- Fgl1 (fibrinogen-like protein 1): Fgl1<tm1Cuko>/Fgl1<tm1Cuko> PMID:23483972
- Flnc (filamin C, gamma): Flnc<tm1.1Rsdf>/Flnc<+> PMID:26472074
- Fnip1 (folliculin interacting protein 1): Fnip1<em1(IMPC)Ccpcz>/Fnip1<em1(IMPC)Ccpcz>
- Foxo1 (forkhead box O1): Foxo1<tm2.1Dac>/Foxo1<tm2.1Dac> PMID:22055502
- Foxo6 (forkhead box O6): Foxo6<tm1(KOMP)Vlcg>/Foxo6<tm1(KOMP)Vlcg> PMID:25944898
- Fto (FTO alpha-ketoglutarate dependent dioxygenase): Fto<tm1.2Rdc>/Fto<tm1.2Rdc> PMID:23300482
- G0s2 (G0/G1 switch gene 2): G0s2<tm1Jgte>/G0s2<tm1Jgte> PMID:25381555
- Gad2 (glutamic acid decarboxylase 2): Gad2<tm1b(EUCOMM)Wtsi>/Gad2<tm1b(EUCOMM)Wtsi>
- Gatm (glycine amidinotransferase (L-arginine:glycine amidinotransferase)): Gatm<tm1b(KOMP)Wtsi>/Gatm<tm1b(KOMP)Wtsi>
- Ghrl (ghrelin): Ghrl<tm1Mws>/Ghrl<tm1Mws> PMID:15148384; Ghrl<tm1Lex>/Ghrl<tm1Lex> PMID:16203827
- Ghsr (growth hormone secretagogue receptor): Ghsr<tm1Lowl>/Ghsr<tm1Lowl> PMID:16322794
- Gnao1 (guanine nucleotide binding protein, alpha O): Gnao1<tm1b(EUCOMM)Hmgu>/Gnao1<+>
- Gpr12 (G-protein coupled receptor 12): Gpr12<tm1Dgen>/Gpr12<tm1Dgen> PMID:16887097
- Hadh (hydroxyacyl-Coenzyme A dehydrogenase): Hadh<Gt(RRM279)Byg>/Hadh<Gt(RRM279)Byg> PMID:21990309
- Helz2 (helicase with zinc finger 2, transcriptional coactivator): Helz2<tm1Tesa>/Helz2<tm1Tesa> PMID:25004093
- Hoxa2 (homeobox A2): Hoxa2<tm1b(EUCOMM)Wtsi>/Hoxa2<+>
- Immt (inner membrane protein, mitochondrial): Immt<Gt(AW0256)Wtsi>/Immt<+> PMID:36974636
- Ins2 (insulin II): Ins2<Akita>/Ins2<+> PMID:35108512; Ins2<Akita>/? PMID:17911348
- Itgb6 (integrin beta 6): Itgb6<em1(IMPC)Ccpcz>/Itgb6<em1(IMPC)Ccpcz>
- Kbtbd3 (kelch repeat and BTB (POZ) domain containing 3): Kbtbd3<em1(IMPC)Ccpcz>/Kbtbd3<em1(IMPC)Ccpcz>
- Kctd1 (potassium channel tetramerisation domain containing 1): Kctd1<Mhdahst014>/Kctd1<+> PMID:28818080
- Klhl29 (kelch-like 29): Klhl29<tm1b(EUCOMM)Hmgu>/Klhl29<tm1b(EUCOMM)Hmgu>
- Lepr (leptin receptor): Lepr<m5Btlr>/Lepr<m5Btlr> PMID:19582570; Lepr<tm1Jke>/Lepr<tm1Jke> PMID:22326958
- Lncenc1 (long non-coding RNA, embryonic stem cells expressed 1): Lncenc1<em1Smoc>/Lncenc1<em1Smoc> PMID:33059001
- Lratd2 (LRAT domain containing 2): Lratd2<em1(IMPC)Ccpcz>/Lratd2<em1(IMPC)Ccpcz>
- Ltbp3 (latent transforming growth factor beta binding protein 3): Ltbp3<em1(IMPC)Ccpcz>/Ltbp3<em1(IMPC)Ccpcz>
- Mamld1 (mastermind-like domain containing 1): Mamld1<tm1.1(NCOM)Mfgc>/Y
- Mapk8ip1 (mitogen-activated protein kinase 8 interacting protein 1): Mapk8ip1<tm3.1Rjd>/Mapk8ip1<tm3.1Rjd> PMID:20679483
- Mc3r (melanocortin 3 receptor): Mc3r<tm1Butl>/Mc3r<tm1Butl> PMID:21984834
- Mchr1 (melanin-concentrating hormone receptor 1): Mchr1<tm1Sqn>/Mchr1<tm1Sqn> PMID:11867747
- Mlxip (MLX interacting protein): Mlxip<tm1.2Lchan>/Mlxip<tm1.2Lchan> PMID:25145386
- Mmp20 (matrix metallopeptidase 20 (enamelysin)): Mmp20<em1(IMPC)Ccpcz>/Mmp20<em1(IMPC)Ccpcz>
- Ndufa1 (NADH:ubiquinone oxidoreductase subunit A1): Ndufa1<tm1.1Nay>/Y PMID:28506826
- Neurod2 (neurogenic differentiation 2): Neurod2<em1(IMPC)Hmgu>/Neurod2<em1(IMPC)Hmgu>
- Nfkb1 (nuclear factor of kappa light polypeptide gene enhancer in B cells 1, p105): Nfkb1<tm1a(KOMP)Wtsi>/Nfkb1<tm1a(KOMP)Wtsi> PMID:24652767
- Npffr2 (neuropeptide FF receptor 2): Npffr2<tm1.1Hhzg>/Npffr2<tm1.1Hhzg> PMID:30413707
- Npy6r (neuropeptide Y receptor Y6): Npy6r<tm1Hhzg>/Npy6r<tm1Hhzg> PMID:24411939
- Pcx (pyruvate carboxylase): Pcx<tm1b(EUCOMM)Wtsi>/Pcx<+>
- Pde10a (phosphodiesterase 10A): Pde10a<tm1Smsh>/Pde10a<tm1Smsh> PMID:24101672
- Pdyn (prodynorphin): Pdyn<tm1(cre)Czer>/Pdyn<tm1(cre)Czer> PMID:17456788
- Phf19 (PHD finger protein 19): Phf19<tm1.1(KOMP)Vlcg>/Phf19<tm1.1(KOMP)Vlcg>
- Phgdh (3-phosphoglycerate dehydrogenase): Phgdh<tm1b(KOMP)Wtsi>/Phgdh<+>
- Pnpla7 (patatin-like phospholipase domain containing 7): Pnpla7<tm1.2Murm>/Pnpla7<tm1.2Murm> PMID:36719796
- Ppargc1a (peroxisome proliferative activated receptor, gamma, coactivator 1 alpha): Ppargc1a<tm1Aztc>/Ppargc1a<+>
- Ppp5c (protein phosphatase 5, catalytic subunit): Ppp5c<tm1a(EUCOMM)Wtsi>/Ppp5c<tm1a(EUCOMM)Wtsi> PMID:24652767
- Prdm14 (PR domain containing 14): Prdm14<tm1a(EUCOMM)Wtsi>/Prdm14<tm1a(EUCOMM)Wtsi>
- Prkd2 (protein kinase D2): Prkd2<em1(IMPC)Hmgu>/Prkd2<em1(IMPC)Hmgu>
- Prmt3 (protein arginine N-methyltransferase 3): Prmt3<tm1a(EUCOMM)Wtsi>/Prmt3<tm1a(EUCOMM)Wtsi> PMID:24652767
- Prss48 (serine protease 48): Prss48<em1(IMPC)Ccpcz>/Prss48<em1(IMPC)Ccpcz>
- Sez6l (seizure related 6 homolog like): Sez6l<tm1b(EUCOMM)Hmgu>/Sez6l<tm1b(EUCOMM)Hmgu>
- Sik2 (salt inducible kinase 2): Sik2<tm1Lex>/Sik2<tm1Lex> PMID:24898145
- Sirt1 (sirtuin 1): Sirt1<tm2.1Mcby>/Sirt1<tm2.1Mcby> PMID:22006156
- Slc2a6 (solute carrier family 2 (facilitated glucose transporter), member 6): Slc2a6<em1Rbr>/Slc2a6<em1Rbr> PMID:29664675
- Sox14 (SRY (sex determining region Y)-box 14): Sox14<em1(IMPC)Ccpcz>/Sox14<em1(IMPC)Ccpcz>
- Spop (speckle-type BTB/POZ protein): Spop<tm1b(KOMP)Wtsi>/Spop<+>
- Strbp (spermatid perinuclear RNA binding protein): Strbp<em1(IMPC)Hmgu>/Strbp<em1(IMPC)Hmgu>
- Tanc2 (tetratricopeptide repeat, ankyrin repeat and coiled-coil containing 2): Tanc2<em1(IMPC)Hmgu>/Tanc2<em1(IMPC)Hmgu>
- Tbc1d1 (TBC1 domain family, member 1): Tbc1d1<Gt(E140H06)Wrst>/Tbc1d1<Gt(E140H06)Wrst> PMID:23892475
- Tent5a (terminal nucleotidyltransferase 5A): Tent5a<em1(IMPC)Ccpcz>/Tent5a<em1(IMPC)Ccpcz>
- Tlr4 (toll-like receptor 4): Tlr4<Lps-d>/Tlr4<Lps-d> PMID:17519423
- Trim37 (tripartite motif-containing 37): Trim37<Gt(RRO307)Byg>/Trim37<Gt(RRO307)Byg> PMID:27044324
- Ube3a (ubiquitin protein ligase E3A): Ube3a<em1(IMPC)Hmgu>/Ube3a<+>; Ube3a<em1(IMPC)Hmgu>/Ube3a<em1(IMPC)Hmgu>
- Ube3c (ubiquitin protein ligase E3C): Ube3c<tm1b(EUCOMM)Hmgu>/Ube3c<tm1b(EUCOMM)Hmgu>
- Ucp1 (uncoupling protein 1 (mitochondrial, proton carrier)): Ucp1<tm1Kz>/Ucp1<tm1Kz> PMID:12569166
- Wsb2 (WD repeat and SOCS box-containing 2): Wsb2<tm1b(EUCOMM)Hmgu>/Wsb2<tm1b(EUCOMM)Hmgu>
- Zscan21 (zinc finger and SCAN domain containing 21): Zscan21<tm2b(EUCOMM)Wtsi>/Zscan21<+>
